Organism: Saccharomyces cerevisiae S288C
Source: Saccharomyces Genome Database phenotype annotations

Genes whose perturbation gives this phenotype (1):
- UNG1 (uracil-DNA glycosylase): null, classical genetics, null mutant does not display an early S phase arrest due to checkpoint activation, like the control PMID:12547394

Phenotype: cell cycle progression through the G2/M phase transition: arrested (4-aminofolic acid | sulfanilamide)
Parent terms: is a cell cycle progression through the G2/M phase transition: arrested
